# daf-19 (RFX-like transcription factor daf-19)

Organism: Caenorhabditis elegans
Source: TFLink, small- and large-scale evidence

Targets (23):
- dylt-2 (Tctex1 domain-containing protein 2)
- bbs-1 (BBSome complex member BBS1)
- che-13 (Intraflagellar transport protein che-13)
- xbx-1 (Cytoplasmic dynein 2 light intermediate chain 1)
- xbx-5 (X-BoX promoter element regulated)
- nud-1 (Nuclear migration protein nudC)
- odr-4 (Odorant response abnormal protein 4)
- bbs-5 (BBSome complex member bbs-5)
- osm-5 (Intraflagellar transport protein 88 homolog)
- osm-1 (Intraflagellar transport protein osm-1)
- tub-1 (Tubby protein homolog 1)
- che-2 (WD_REPEATS_REGION domain-containing protein)
- xbx-4 (DUF3719 domain-containing protein)
- bbs-8 (Tetratricopeptide repeat protein 8)
- osm-6 (Intraflagellar transport protein 52 C-terminal domain-containing protein)
- nhr-44 (Nuclear hormone receptor family member nhr-44)
- osm-12 (BBSome complex member bbs-7)
- bbs-2 (BBSome complex member bbs-2)
- xbx-6 (Protein lifeguard 1-like)
- che-11 (WD_REPEATS_REGION domain-containing protein)
- arl-6 (ADP-ribosylation factor-like protein 6)
- xbx-3 (X-BoX promoter element regulated)
- arl-13 (ADP-ribosylation factor-like protein 13B)
